Organism: Homo sapiens
Source: Harmonizome dataset TargetScan Predicted Conserved microRNA Targets
Set type: microRNA
Association: target gene-microRNA associations predicted using conserved miRNA seed sequences
Measurement: association by computational motif search

Genes (142):
- PPP3R1 (protein phosphatase 3 regulatory subunit B, alpha)
- MYORG (myogenesis regulating glycosidase)
- PPARGC1B (PPARG coactivator 1 beta)
- NUAK1 (NUAK family kinase 1)
- ANK3 (ankyrin 3)
- TIMP1 (TIMP metallopeptidase inhibitor 1)
- MCCC2 (methylcrotonyl-CoA carboxylase subunit 2)
- GPAT4 (glycerol-3-phosphate acyltransferase 4)
- PCBP2 (poly(rC) binding protein 2)
- NKTR (natural killer cell triggering receptor)
- CEP85L (centrosomal protein 85L)
- CBFA2T2 (CBFA2/RUNX1 partner transcriptional co-repressor 2)
- KCNE3 (potassium voltage-gated channel subfamily E regulatory subunit 3)
- ROBO2 (roundabout guidance receptor 2)
- ZNF662 (zinc finger protein 662)
- RGS6 (regulator of G protein signaling 6)
- MEIS1 (Meis homeobox 1)
- PURA (purine rich element binding protein A)
- LINC01600 (long independently transcribed non-coding RNA 1600)
- ZYX (zyxin)
- FOXJ2 (forkhead box J2)
- TGM2 (transglutaminase 2)
- LASP1 (LIM and SH3 protein 1)
- GTPBP1 (GTP binding protein 1)
- DOK4 (docking protein 4)
- ELMO2 (engulfment and cell motility 2)
- FBRS (fibrosin)
- NSG1 (neuronal vesicle trafficking associated 1)
- HYI (hydroxypyruvate isomerase (putative))
- NUP62 (nucleoporin 62)
- RIMS4 (regulating synaptic membrane exocytosis 4)
- REPS2 (RALBP1 associated Eps domain containing 2)
- CUL4B (cullin 4B)
- COLGALT1 (collagen beta(1-O)galactosyltransferase 1)
- MED19 (mediator complex subunit 19)
- SESTD1 (SEC14 and spectrin domain containing 1)
- ZFYVE1 (zinc finger FYVE-type containing 1)
- CLASP2 (cytoplasmic linker associated protein 2)
- ACTN4 (actinin alpha 4)
- SYNPO (synaptopodin)
- KIF1C (kinesin family member 1C)
- IGLON5 (IgLON family member 5)
- H2AC17 (H2A clustered histone 17)
- H1-3 (H1.3 linker histone, cluster member)
- ZMIZ1 (zinc finger MIZ-type containing 1)
- TRIM3 (tripartite motif containing 3)
- AQP4 (aquaporin 4)
- MCHR1 (melanin concentrating hormone receptor 1)
- SLC4A5 (solute carrier family 4 member 5)
- H2AC7 (H2A clustered histone 7)
- ANKIB1 (ankyrin repeat and IBR domain containing 1)
- H2AC19 (H2A clustered histone 19)
- H2AC18 (H2A clustered histone 18)
- H3C2 (H3 clustered histone 2)
- NEXMIF (neurite extension and migration factor)
- ZDHHC21 (zDHHC palmitoyltransferase 21)
- CDR2L (cerebellar degeneration related protein 2 like)
- H1-5 (H1.5 linker histone, cluster member)
- NEK8 (NIMA related kinase 8)
- RNASE13 (ribonuclease A family member 13 (inactive))
- RTKN2 (rhotekin 2)
- H2AC8 (H2A clustered histone 8)
- TCEANC2 (transcription elongation factor A N-terminal and central domain containing 2)
- H2BC21 (H2B clustered histone 21)
- SLC16A2 (solute carrier family 16 member 2)
- QTMAN (queuosine-tRNA mannosyltransferase)
- UBXN10 (UBX domain protein 10)
- SH3KBP1 (SH3 domain containing kinase binding protein 1)
- NKD1 (NKD inhibitor of Wnt signaling pathway 1)
- SMG6 (SMG6 nonsense mediated mRNA decay factor)
- NUMBL (NUMB like endocytic adaptor protein)
- LMX1B (LIM homeobox transcription factor 1 beta)
- KCNAB2 (potassium voltage-gated channel subfamily A regulatory beta subunit 2)
- SLC25A1 (solute carrier family 25 member 1)
- COL1A1 (collagen type I alpha 1 chain)
- TFE3 (transcription factor binding to IGHM enhancer 3)
- H4C13 (H4 clustered histone 13)
- IFFO2 (intermediate filament family orphan 2)
- ATXN1L (ataxin 1 like)
- IPMK (inositol polyphosphate multikinase)
- SEMA3G (semaphorin 3G)
- CNTFR (ciliary neurotrophic factor receptor)
- CLCF1 (cardiotrophin like cytokine factor 1)
- CHRDL1 (chordin like 1)
- PRRT2 (proline rich transmembrane protein 2)
- CCDC102A (coiled-coil domain containing 102A)
- SCNN1A (sodium channel epithelial 1 subunit alpha)
- ARFIP2 (ARF interacting protein 2)
- INHBB (inhibin subunit beta B)
- DMWD (DM1 locus, WD repeat containing)
- GRID1 (glutamate ionotropic receptor delta type subunit 1)
- ULK1 (unc-51 like autophagy activating kinase 1)
- FXR2 (FMR1 autosomal homolog 2)
- SPPL3 (signal peptide peptidase like 3)
- TRAF4 (TNF receptor associated factor 4)
- PRSS36 (serine protease 36)
- TNS2 (tensin 2)
- GRIPAP1 (GRIP1 associated protein 1)
- MYLK2 (myosin light chain kinase 2)
- ALPK3 (alpha kinase 3)
- VSX2 (visual system homeobox 2)
- EPB41 (erythrocyte membrane protein band 4.1)
- TTC39C (tetratricopeptide repeat domain 39C)
- FBXO41 (F-box protein 41)
- TRIM52 (tripartite motif containing 52)
- HIC2 (HIC ZBTB transcriptional repressor 2)
- CELF3 (CUGBP Elav-like family member 3)
- VSTM2L (V-set and transmembrane domain containing 2 like)
- SP6 (Sp6 transcription factor)
- DNAJC5 (DnaJ heat shock protein family (Hsp40) member C5)
- DDR1 (discoidin domain receptor tyrosine kinase 1)
- RRP15 (ribosomal RNA processing 15 homolog)
- PPP2R5D (protein phosphatase 2 regulatory subunit B'delta)
- REEP2 (receptor accessory protein 2)
- KLK10 (kallikrein related peptidase 10)
- SYNGAP1 (synaptic Ras GTPase activating protein 1)
- ZKSCAN8 (zinc finger with KRAB and SCAN domains 8)
- BMP7 (bone morphogenetic protein 7)
- GIGYF1 (GRB10 interacting GYF protein 1)
- GNAT1 (G protein subunit alpha transducin 1)
- USB1 (U6 snRNA biogenesis phosphodiesterase 1)
- TSHZ2 (teashirt zinc finger homeobox 2)
- SENP1 (SUMO specific peptidase 1)
- PARVA (parvin alpha)
- BCL2L1 (BCL2 like 1)
- SH3TC2 (SH3 domain and tetratricopeptide repeats 2)
- CAPN6 (calpain 6)
- MED29 (mediator complex subunit 29)
- TXLNA (taxilin alpha)
- FOSL2 (FOS like 2, AP-1 transcription factor subunit)
- RNF44 (ring finger protein 44)
- QKI (QKI, KH domain containing RNA binding)
- ATOH8 (atonal bHLH transcription factor 8)
- CYB5R5 (cytochrome b5 reductase 5 (putative))
- ELFN2 (extracellular leucine rich repeat and fibronectin type III domain containing 2)
- CACNA1E (calcium voltage-gated channel subunit alpha1 E)
- N4BP3 (NEDD4 binding protein 3)
- MCTP2 (multiple C2 and transmembrane domain containing 2)
- FMNL3 (formin like 3)
- AQP2 (aquaporin 2)
- BTBD3 (BTB domain containing 3)
- GATAD2B (GATA zinc finger domain containing 2B)

Gene list: hsa-miR-4483
Link: http://www.targetscan.org/cgi-bin/targetscan/vert_70/targetscan.cgi?mirg=hsa-miR-4483
